# Pseudodystonia

Organism: Homo sapiens
Source: DisGeNET, all sources
Class: Mental or Behavioral Dysfunction

Score 0.3 or more (7):
TOR1A GLRA1 GNAL ALDH5A1 PRKRA KMT2B THAP1

UMLS: C0752208
